Gene set: DNAJC1
Species: Homo sapiens
Database: Enrichr library Enrichr Submissions TF-Gene Coocurrence
Set type: genes that most often occur with a transcription factor in gene lists submitted by users
Resource: http://amp.pharm.mssm.edu/Enrichr

Genes (299):
SRCAP, FOSL2, PIP4K2A, KLF6, NEK7, ATXN1, SOX4, RPS24, MANF, LRIG1, HSP90AA1, JUN, DDX21, PKM, FKBP5, CD55, PAM, KLF10, SLC2A1, GNAS, TNS3, EPRS1, DHX15, CTSB, ID3,
CTSC, HOOK3, PHLDA1, MT2A, GSN, IQGAP2, HHAT, ALDOA, NEDD9, ITGAV, ATP1B1, RRBP1, TIMP3, MARCKSL1, ALCAM, DBI, DDR2, DUSP5, SERPINE2, FNDC3B, SLC38A2, TOP2A, CCN1, HSP90B1, LPAR1,
PDIA3, CSTB, TPM1, ATP2B4, NAP1L1, DAD1, NCOA3, HOOK1, ACTB, PALLD, FOS, PXDN, FN1, PCDHB16, ADD3, DPYSL2, H1-2, IFNGR1, CCND2, PRG2, COLEC11, IQGAP1, NFE2L2, POLR1G, NAMPT,
XBP1, RHOB, GLUL, HMGB2, STAT3, SULF2, LGALS1, AHNAK, PABPC1, CKS2, CEBPB, SLC7A11, HSPH1, DDIT3, CELSR1, RBMS1, CELF2, CDKN1A, SPARC, FNDC3A, FANCA, CHD6, ITGA6, NUCB2, TAGLN2,
STAT1, IER3, TRIB1, PDLIM1, MACF1, DDIT4, TXNIP, SQSTM1, IER5, NRP1, TIMP1, VEGFA, POLR1B, PSAT1, SDC4, TFRC, DNPEP, P4HB, WARS1, ABCA1, CNN3, RTN4, PDLIM5, TPM4, MCL1,
PLK2, ASAP1, CTNNA1, BMPR2, ITM2C, DST, PDIA6, CITED2, DHCR24, FOXP1, CAPN2, FADS1, TTC3, ZFP36L2, AURKB, SLC1A4, NIBAN1, DNAJA1, KIF5B, SGK1, SAT1, RPS6, HERPUD1, TSC22D1, BCL6,
APLP2, CD44, MBNL1, WSB1, EZR, IGF1R, FTH1, SLC3A2, TOP1, ETS2, LIMA1, NFIA, CDK6, PMAIP1, CD9, TCF4, SLC7A5, FLNB, TIPARP, ETS1, LDHA, SSR1, ZMIZ1, MYH9, S100A6,
NPM1, MRPS12, MTDH, ITM2B, ATP2B1, PIK3R1, CADM1, P4HA1, MYC, ITGB1, HSP90AB1, ARID5B, ID1, HSPA8, ANXA5, IFITM3, PPIB, VSIG2, PLPP3, NFKBIA, MALAT1, GDF15, PRSS23, HNRNPU, PRKCSH,
ITPR1, IDI1, CANX, CIRBP, HSPB1, GADD45A, LITAF, ANXA2, HMOX1, INSIG1, ERRFI1, KPNA2, EFNB2, EGR1, PTMA, MLF2, TSC22D3, S100A11, SSR3, VCL, MRTFA, KLF4, DNAJC3, ODC1, EFNA2,
HSPA5, CCND1, HOOK2, KTN1, ZFP36L1, DNAJB9, ID2, MYL12A, CTDSP2, GPI, JUNB, ARF4, NRIP1, DUSP1, NDRG1, RAB31, SERPINB8, BTG1, DDOST, EDEM3, MARCKS, MYOF, IRF2BP2, GAPDH, BHLHE40,
THBS1, CRIM1, DUSP6, ANXA1, JARID2, PDIA4, ATF3, S100A10, DLC1, ASPH, LRRFIP1, PRNP, GADD45B, SLC38A1, EIF1, PSAP, ACTG1, B2M, IRS2, PFKP, NR4A2, BTG2, GOLIM4, CSRP1, TRAF3,
CLIC4, PKN1, PIGU, APP, SPATS2L, CD63, ELL2, PDPK1, RGS2, MRPS7, VIM, MTHFD2, PFKFB3, CD47, BAZ1A, UBC, PITRM1, MAN2A1, CORO1C, HIF1A, TGFBR3, ACTN1, NR3C1, DUSP4
